YAP1 (Yes1 associated transcriptional regulator) (part 3 of 6)
Homo sapiens, GTRD 20.06

Method: at least one ChIP-seq meta-cluster of the factor in the promoter, -1000 to +100 bp from the transcription start site

Bound genes, continued:
EFNA1, BRD4, ELK4, CTSF, ACTN1-DT, YTHDF2, TMEM51, LAMTOR4, CFAP58-DT, POLL, PPP1R14B, EED, CROCC2, SPATS2, ITGB3BP, WWP1, MAF1, AC084018.2, MTCO3P12, CTSC, STIMATE-MUSTN1, INSR, ITPKC, USP7, EFNB3,
TBC1D14, PPFIA3, KIF14, ARHGEF10L, XRCC2, APMAP, RNF169, DET1, AC124067.4, CCDC38, SRPRA, PARG, SPATC1L, LOC124904580, PIH1D2, CNIH4, SLC25A5-AS1, SLC16A1, CORO1C, ALKBH2, ENSG00000280277, ZNF843, ARG2, MIR762HG, ENSG00000228839,
SYNCRIP, ENSG00000255427, MYO1G, ESRRG, RPL21P112, GDF5, ARRDC4, SLC25A29, KCNJ2-AS1, MT-TL2, SLC17A7, MARF1, MCTP1, PBK, RFPL2, SIRT6, SEPTIN1, GSDMA, DNMT1, ENSG00000250600, TCF12, AK3P3, ENSG00000258569, LINC02716, ERAL1,
TMEM263-DT, NSD2, CABLES2, KCNK1, LINC01641, MED30, ZNF324, H6PD, AC022706.1, BEX5, UTP11, KHDC1, ERCC1, LINC02465, CTDSPL, SNRPA1-DT, AC012615.1, ENSG00000253102, PGBD5, HOTAIRM1, SNX16, NFIL3, CSMD2, C5orf22, SNCG,
VRK2, TRMT6, ENSG00000267852, ANKRD37, DNAJC27, FANCI, TNFRSF10A-DT, CYP39A1, LAMTOR2, MEIS1, AQP11, SMG7, UBE2V1, ENSG00000229539, ENSG00000249129, PHLDB1, GDPD5, SMG1P3, CYP27A1, FMN1, RBM17, LOC124901196, ENSG00000220804, FOXL1, NDUFS7,
GNA15, PUS10, LINC01559, ZSCAN30, PSORS1C2, H2BC12, PPP1R14C, TRIM69, IL2RB, AHSA2P, SKA3, PDZD7, ADAM10, WDR91, CTPS1, AL359979.1, ENSG00000226183, LINC00486, COPS8, SLFN5, KRI1, RNA5S12, ABCC5, RSL1D1, PAAF1,
HS6ST3, RESF1, RLN2, AL513412.1, ENSG00000257531, RAP1B, CHRNB2, AHCTF1, BMERB1, SLC6A6, LINC01743, TNN, ADCY6, MLF2, MOV10L1, AC010654.1, ENSG00000231920, RIOX2, PMEPA1, CHTF18, FECH, RNVU1-6, GPATCH1, WNK4, ENSG00000255513,
TRAF1, ENSG00000267282, SHOC2, PTPN18, OTOGL, PNN, AC145423.3, HDAC11, CCN5, TSC22D2, CER1, HHIPL2, CTSV, MRPS28, BDNF-AS, ANKS6, DHODH, SLC6A9, HNRNPU, SSX2IP, UNC93B1, RASGEF1B, ITPR1-DT, PRKCH, RBM23,
ENSG00000259370, CCT3, ALG3, GUCY1A2, ENSG00000280435, CRIM1-DT, NR3C2, DPH7, CDK6-AS1, PTPN4, PDCD6IP, LTBP2, PIBF1, ANP32A, DNAAF8, ENSG00000224535, ENSG00000279082, NMNAT1, COX6A1, FLRT2-AS1, DNAJB9, CRTC2, MYBL2, BTD, ENSG00000256164,
METTL25B, AC025287.2, IDI1, TOM1L2, LTN1, HTR5A, ANKRD40, ACAT1, NUDT17, UTP23, PIERCE2, TEAD1, ENSG00000168852, CHI3L1, NUBP2, GPR157, STYXL1, FBXO4, SLC41A1, CCDC88B, ARID4B, BUD23, RDH13, ENSG00000271494, RGMB,
ENSG00000240875, TBC1D9, OSER1-DT, PPP3CC, CIART, EIF4EBP1, ENSG00000256407, SSU72-AS1, AL583805.2, SNORA9, PIGB, CCT4, KIAA0586, ATP5F1E, TRAV36DV7, SCAMP4, LINC02245, MRPL22, GPHRA, LNCOC1, EML1, CD109-AS1, LOC124900473, TROAP, CDC42,
ACBD4, ANTXR1, SUN2, CCNB1IP1, SPRY2, ENSG00000255672, XRRA1, SLC38A4-AS1, NT5C, RMND5B, SAP30, TTC13, RNA5SP136, CDC25B, EIF2AK3, ARHGAP31, POGZ, KHNYN, LSM1, SMARCA2, C3orf38, NADK, RHOD, ANO10, PDIA5,
SRPX2, AC139491.3, RNU4-2, ARMC2, RPL13AP20, VEZF1, RITA1, FBXO43, MYO1E, RIF1, PSAP, HES1, ZNF18, H1-10, ENSG00000206828, FXYD5, ZNF587B, NEDD8-MDP1, VTRNA1-1, ENSG00000255104, CMC1, FPGT, NOL4, CAPN7, H3C6,
REPIN1, AC093503.1, SYTL2, ENSG00000261485, ZNF619, ST7-OT4, ARL1, OGT, HOXB-AS1, AC015849.2, ENSG00000253227, LOC105378482, SLC12A2-DT, SYT2, LHX1, ZNF649, IGF2R, GARIN1B, ZNRD2, SPMIP8, FAM219A, TTLL12, COX19, ADGRV1, ENSG00000226330,
FIGN, SMYD4, DENND6B, CNBP, ENSG00000272921, LOC124900555, PRDX3, RAB8A, MPDU1-AS1, LINC03014, DNAJC6, RELL1, MIR664A, PTPN14, ENSG00000235748, AC023790.2, H1-9P, CDCA7L, DPM3, TXNRD3, MINCR, RCHY1, GATM, CCDC106, ENSG00000253954,
TMEM229B, ZNF57, DHFR2, TMEM61, ZMYM5, LOC100421775, GLYCTK, FANCM, AC105137.2, CRB3, KCNAB2, CENPP, HOATZ, SHPK, ENSG00000279815, SSBP4, MIR7845, ADIPOR2, IFT122, FKBP14, SRC, NOD1, RPS5, TRAM1, PGRMC1,
CCDC51, TAGLN, AP005329.3, ENSG00000237828, FAT3, CRBN, CFAP276, COL4A2, ENSG00000227492, ARHGAP45, MFSD1, CREBL2, AC008443.4, TMEM14B, LY9, GCC2-AS1, EXD2, SIKE1, TCERG1, LINC01776, SYPL1, HSBP1, DNAAF1, ENSG00000223935, COLGALT1,
ENSG00000278050, ESAM, CEP78, AC005614.1, ASAH2, TSSC4, SMIM29, IFIT1, ILRUN-AS1, MAP3K2, NAV1, DNAH11, NFKBIA, ZNF670-ZNF695, MIR4757, ENSG00000241990, MTLN, MTMR7, MTMR1, ENSG00000261575, CNKSR1, ZSCAN23, MT-TC, AL021878.2, SPECC1L,
GEN1, CHAF1A, GALNS, LINC02532, ANXA1, TTC17, CAP1, TELO2, TLE5, LRP10, EZR, MTHFD2L, BLNK, ZAR1L, ITGAV, MEA1, RNA5SP218, LOC124902013, CA5BP1, TDP2, MT-ND2, CAPZB, LINC02901, PDCD7, AL139254.1,
MRPL28, DYNLRB1, KDM6B, KIF26B, PELATON, BRD9, MID1, HIF1AP1, WWP2, RPL29, LACTB, ISY1-RAB43, ENSG00000180071, ALKBH5, NUAK2, DDX6, NAT9, RAD51C, PTK2, ENSG00000220960, CCNDBP1, WDR47, WNT5B, PVR, NTRK1,
MPP2, SZRD1, KRR1, AC008522.1, TMEM120A, LINC00184, TSNAXIP1, NTN4, TAF11, AC012150.2, MKRN2OS, NFYA, REST, EID1, CCDC57, C3orf52, TNIP2, BSG, HPS5, EXOSC5, ACAA1, SLIT2-IT1, SREK1, KCNMB4, GPN1,
AC093152.1, IQSEC1, CILK1, B3GALT9, DKC1, TBX6, HMGN3, PSMA3, DERL2, ZDBF2, DNAAF9, PPIH, NPNT, LINC03033, AC016773.1, ENSG00000234193, GSTK1, PDK2, ZNF622, MAN2C1, SLCO5A1-AS1, PIEZO1, CDC42EP2, ING5, DAPP1,
PIP4P2, H2AL3, WDR45, DLG3-AS1, ZNF48, EME2, AC008763.1, QSER1, ZNF346, NOP9, MSL1, SNORA80D, ENSG00000256968, DCDC1, IL1B, ZSCAN2, POLRMT, COPG2, DCLRE1C, ESPL1, ENSG00000226803, FARP1, CAMKMT, MYH9, ENSG00000267418,
RPS29P20, AK3, PTOV1-AS1, SNCA, CEP83-DT, NIPA1, RPL7P30, ZNF81, FKTN, HORMAD1, DNAJB5, ENSG00000271335, OR2H1, RNASEH1P1, LEPROT, AC113398.2, CTDSP2, EXOSC1, TTF2, PI4KA, PCGF5, DNAJC18, ENSG00000241383, MIR6781, CHURC1-FNTB,
ENSG00000271430, CLNK, AL162726.1, ENSG00000216775, DFFA, GET1, ATF6B, NDUFA3, RBM33, ENSG00000204053, ENSG00000230865, LSR, PCDH7, AC006299.1, AC092807.2, ISOC2, DHX16, ENSG00000251003, LSM2, ENSG00000276718, ENSG00000222397, AL355297.3, CSGALNACT2, APOC3, ENSG00000232912,
MOSMO, ENSG00000267280, SLC39A11, C2CD2L, HERPUD1, CASC18, RASA3, WIPF2, ENSG00000238045, ENSG00000251301, ST8SIA4, RN7SK, ECHDC1, ENSG00000270874, WDR35, MSANTD3-TMEFF1, HMGA1, IGFBP5, CYP1B1-AS1, AGBL5-AS1, CWC25, AC009831.1, WDR12, AC010201.1, NCKAP1,
CRYBG2, CBX7, AC022613.2, ENSG00000251011, AP001178.1, DNTTIP1, AOX1, WDR82, RNU6-993P, SLC38A6, AL596094.1, WDFY3-AS2, TMEM40, BFAR, ENSG00000223774, LOC124902108, ENSG00000224467, EP300, KCNIP2, LINC02412, SLC5A10, SLC36A1, PAK1, ENSG00000283299, LMF2,
NFE2L1-DT, ZBTB10, BABAM1, GLIPR1L2, STRADB, RASSF8-AS1, POP4, GDE1, PSMB1, HAX1, PTGR1, FAM193B, TIA1, SYNC, ENSG00000253172, CLUL1, INHA, ENSG00000279069, ENSG00000250195, GIN1, TFPT, BACE2, STING1, SLC9A1, FAM220A,
SLTM, RPL4, ENSG00000257683, IL23A, REXO5, LINC01508, KLK1, AC008154.2, LOC124900256, QNG1, AL133551.1, SACK1A, SLC35A3, AL157888.1, FKBP7, INTS7, PGK1, KAT2A, MBP, SH2D3C, FNBP1L, AAMP, HNRNPA1P27, FPGS, ZNF704,
FLJ13224, ENSG00000253852, POLR2H, BRPF3, LEMD2, PPP1R12A, PDSS1, GAREM1, PPAT, DCAKD, EIF2A, CD24, FLJ38576, LINC02352, TIRAP, SSBP3, FLNC-AS1, PODNL1, LOC100421257, DNAJB4, AP3D1, CDH2, HNRNPLL, GREM2, PTGES3L,
EIF2S1, DNAJC16, Z82244.2, ASCC1, TTC24, SNUPN, CRYAB, MAB21L4, ENSG00000258325, TTLL5, CA5B, ENSG00000261420, MED7, LSG1, ZNF735, CCDC92B, GATA3-AS1, PRKAB1, ATRX, RBM20, THBS4, SNHG15, ENSG00000236200, SIL1, ENSG00000255951,
MAFG, THBS1, BTBD19, PLSCR3, AC008897.2, ENSG00000235354, FAM227B, ENSG00000232121, NEBL, NDUFS2, ZNF616, CRNKL1, ICA1, SYVN1, AC019197.1, AC005324.5, LOC102723834, RHOF, SHC4, ANKRD16, ENSG00000257488, ALKBH1, RFC5, ENSG00000259349, CS,
RAB2B, AC120114.2, EGFLAM-AS5, MIR618, GNB2, GSTA4, PITRM1, ERI2, PCBP2, ERVK3-1, OGFOD2, NEDD8, AC104794.2, AL445309.1, RNU6-237P, ENSG00000213452, RN7SL198P, AL358790.1, TP53, PHOSPHO2, ACTN3, ENSG00000277981, PPP2CA, MKLN1-AS, AC105935.1,
ENSG00000186184, JDP2, TRBV12-2, RNU6-120P, AL645608.1, COX7B, ZNF836, FOXG1, ENSG00000249098, LUZP2, HECW2, WNK1, ENSG00000233124, RHOQ, LIFR, NUSAP1, KLHL28, VPS16, PRKCSH, MAPK14, ENSG00000251535, AL136172.1, CROCC, AC087521.3, PDPK1,
AL109614.1, AC005261.2, ZNF474, RABGEF1, AC020922.4, TIMM17A, SPATA45, SCNN1A, MZF1, PYROXD1, ENSG00000278013, MEGF6, AC097372.1, MAP3K11, LINC01844, SNORD48, PVT1, AL138686.1, CMTM3, PSME1, PKD1L1, ENSG00000249572, LVRN, TMA7, ZNF839,
TMEM131, NEMP2-DT, DNAJC10, EIF1, SRSF10, BEAN1, INTS6-AS1, AL132855.1, GPSM2, PON3, SNRPA1, NECTIN4, RBM4, ZBTB35, TCF4, ANXA6, LIN54, TOR4A, PRPSAP1, ENSG00000261227, ABHD14A-ACY1, ZNF593, NAPB, TM2D2, C14orf93,
HPS1, CCNYL1, TCEA1, RPS24P12, PRDX6, MST1R, BMF, SCAMP5, PARP1, MBD3, AC015795.1, POLDIP2, NDUFV2, TFDP2, TGFB1I1, ORAI1, TMPO, CCNE1, F2RL1, ANKRD46, FGFR1OP2, CENPS, ATP8B5P, SYNPO, ARHGEF39,
LINC03122, SH3BGRL3, RN7SL583P, LOH12CR2, HOMEZ, MIR188, WNT11, AC008738.6, ZBED3-AS1, ZNF23, ATP6V1G2, SCLY, C12orf76, BTBD10, ENSG00000124593, KSR1, RPS19BP1, ZNF446, ENSG00000283189, ENSG00000234233, CFAP119, TGM2, HAUS5-DT, PPA2, ZDHHC8,
SNHG1, EPC1, PEX11G, SIN3A, ENSG00000223749, ZNF641, LAMB1, CALR3, APCDD1L, PLPP4, FYN, TRIM59, PRSS27, ENSG00000225522, LINC01255, LRR1, Y_RNA, RPL26L1, OFD1, ENSG00000249996, SNRPN, CAND1, HERC3, XRN2, C3orf85,
ZNF205, STPG2, CLINT1, COMT, MMUT, CD274, LZIC, AC004895.1, AC009097.4, ILKAP, PDE9A, FRG1HP, SARAF, ECD, RPL23, FBXW11, MIR23A, UPF3A, EGFR, DDX1, NOM1, UBL5, AP005264.1, TRIM6, AC005486.1,
ENSG00000233509, PANX1, TEX41, MNX1, ENSG00000236957, ENSG00000213126, ENSG00000279329, BTBD2, SERF2, MTIF3, ANGPT1, MRPS23, RET, LZTS1, POM121L2, TTC21B, RPP14, MAGOH, RNASEK-C17orf49, PIGBOS1, IRAK4, ZAP70, LOC107984643, WDR87, ENSG00000281880,
ENSG00000274864, CSNK1G1, SPAG4, TRIP12, GRIK4, NUTF2P6, IRGQ, BCAT2, AC004908.2, HSPE1-MOB4, AFF1, TSPAN14, LOC100422399, ENSG00000250349, DCTD, SLC4A7, MAT2A, PKP4-AS1, KIFC3, AC003101.2, WARS2-AS1, AKIRIN1, VIPR1, PTPRK, UCK2,
RCC1, AXDND1, AC027682.2, ZFAND1, SMCHD1, FOXF2, AC092944.1, ENSG00000257830, LOC124904242, ENSG00000255198, PDSS2, RPF2, BBS12, CFLAR, SMAGP, MRPS31, ALMS1, H2BC7, STK4, AC114956.1, LYAR, GFM2, DHRS11, ENSG00000249776, CENPH,
SKAP2, AC104662.2, RICTOR, RAD23A, RAB11FIP5, WDR7, S1PR2, PSMD10P3, AGK, ENSG00000261717, ARHGAP12, KDM1B, PEDS1, CCAR2, MAIP1, ENSG00000277524, CIT, ZBTB25, EDN1, ZNF274, CFAP418-AS1, PPP3CB-AS1, RASAL2-AS1, MRPS31P5, PLEKHG6,
AGGF1, UQCC1, GSPT1, TTC39B, AL356441.1, LOC124906712, CDK16, EIF1B, SRP9, CASKIN2, ENSG00000272853, CDC50A, PIGV, SRSF11, FADD, MIR6090, KMT5A, MOGS, NAT10, ENSG00000253111, PLEK2, DNAJB5-DT, PPIL3, LRP2BP, PAX8-AS1,
ZNF623, ENSG00000224321, PTPRB, MT-ND1, ENSG00000234350, LRRC37A5P, TMEM50B, MIR3185, LOC105375070, R3HCC1, IL20, ENSG00000236617, LINC01260, INAFM2, H2AX, DPY30, EI24, AC092435.3, AKT1, ENSG00000275372, ENSG00000226652, AL022724.2, MFSD2A, ENSG00000249112, PPP6R3,
USP32, PHB2, KHDRBS1, RPL31, GK5, EFCAB14-AS1, ENSG00000227775, AXL, LSAMP, ENSG00000253258, LDB3, AC008686.1, SERPINB11, TMEM242, HSH2D, APEX2, AP1M2, GAA, AC027237.4, MYL6B, OARD1, RPL4P6, ZBTB38, ZBTB48, ENSG00000270177,
GLTC1, C2orf78, ACP6, AC018521.7, PDE5A, EPN1, GINS1, AC019254.1, EXD1, NALF2, RAB23, MAK16, ENSG00000234494, NECAB3, CTAGE12P, CNTROB, AP004609.1, AC002456.1, VSIG10, AL662797.1, ENSG00000235822, APOLTP, GDPD3, ZNF766, ATRNL1,
PRPF40B, ZNF169, PATJ, HEG1, DHX57, NOTCH2, ENSG00000272104, ZSWIM4, PLEKHM3, LAMP2, INKA2, EXOC6, SPDL1, HSPA5-DT, AC019131.1, TMEM267, HILPDA-AS1, DYNC1H1, HMGN4, NSA2, MYC, SYN1, IGHV7-27, NUDT18, NEK6,
SOCS1, AC013451.2, PSMD7, AC092119.3, PFDN2, IL15RA, ENSG00000105793, MIR7-3, BAIAP2, HOGA1, RPPH1, CTCF, HIPK2, SLC10A6, PDGFC, LBHD1, ASTE1, EFCAB10, EXOSC9, BPHL, ZDHHC1, ANKRD27, WDR5B-DT, CASP8AP2, RN7SL3,
FUBP3, ENSG00000197582, USB1, ENSG00000271880, CNIH1, EHF, TMEM117, LINC00316, MCRIP2, FKBP15, ZNF678, OSTF1, QTRT1, SDHD, ELP2, GRPEL1, APOBEC3C, BLTP3B-DT, SPCS3-AS1, ENSG00000245694, TTPA, VN1R83P, KPNB1-DT, GOLPH3, ST13,
HSPB9, CNPPD1, ZNF385C, TPK1, MAN1A2, RFX5-AS1, SEC24C, SP6, KCNH8, LDAH, ENSG00000225205, CCDC59, TBC1D8, ZACN, MAP1A, DCTN1, PLBD1, YWHAZ, NDST3, AL355472.2, FARSA, MIR9-1HG, MGAT4B, AL928654.2, ARPC3,
HS2ST1, ZNF134, HOMER2, ID2-AS1, GRK6, CNOT2, ENSG00000280155, GPER1, SNRK, ENSG00000229652, DNAJC4, ENSG00000186301, SMCO4, USP33, KAT6A, KPTN, TP53RK, ENSG00000261303, LOC101928499, AC244517.4, AC026765.2, AC020611.2, RUNDC1, LGALS8-AS1, RN7SL703P,
CTR9, POU3F1, DIS3L2, SAMD11, TCF7L2, CNTN2, AC243773.2, SNORD52, GTPBP8, MYNN, GCC2, SYF2, DNPH1, ENSG00000279048, GLRB, SLAIN1, TMEM170B, RTP1, LRWD1, TGFB3, ENSG00000283515, TEC, AC007663.3, OGFOD1, NORAD,
SULT1C2, MTURN, ZNF8-ERVK3-1, DDX17, C16orf46, ADAR, SF3A2, SPATA6L, LINC02609, NTHL1, METRN, TCAP, SYNE1, NPHP3-ACAD11, ARHGEF4-AS1, LRRK2, LIMD1, ENSG00000260669, MPHOSPH6, TTC16, SCAMP1-AS1, TPRA1, ENSG00000185168, C1D, ENSG00000271200,
EEF1B2, ITK, ZNF441, ALKBH3, ENSG00000273269, PCK2, CTH, LSM14A, ANKRD36, RNU6-532P, BBS9, LINC02410, HSCB, VEZT, COX17, ENSG00000231856, RPS15AP23, ANKRD36C, ISG15, INHBA, MIR4515, MCM8, TMEM30A-DT, PRKCE, ZNF703,
AC007637.1, SLC25A28, ENSG00000280050, NR4A1, ENSG00000279161, NUP188, TMEM237, MAFB, PPT1, AC015726.2, CHIC2, PTCD2, MED18, TEX261, PANK4, NBPF3, SWSAP1, FAM186A, SF3B5, FOXD1, SLC38A10, MPPE1, TCTN3, CHST11, RAMAC,
ENSG00000259316, MTHFS, RPL12P26, SNX18, SH3BP5L, NFIC, LINC02449, USP40, NFIB, TRIM25, MTERF1, ENSG00000229388, ATXN10, CHST10, PARD3B, TMEM14A, MBD5, LOC105371062, DNTTIP2, PDCD10, SERBP1, LIN9, OVOL1, CBLC, AAK1,
LOC101927661, MSRB3, ENSG00000242828, C1RL, NBPF12, GTF2IRD1P1, AC138207.4, DUSP8, DALRD3, PIGC, AC084809.1, ZBED6, DENND6A-DT, STMN3, CHD2, SPCS2, WFDC3, FKBP2, FRMD6, ENSG00000219993, TMEM184A, SMARCC1, PIWIL4, FAAH, MIR1231,
TMEM71, CYREN, ZNF226, SMARCE1, KDM3B, CALM3, CDKL1, SMG1P5, ENSG00000230641, COSMOC, SNORD46, SLC31A1, TMEM259, SEC22B, PAXBP1-AS1, FBXO7, MUC6, PIM3, MTCH2, PPP4R3A, UBXN2B, TRAPPC2L, USP24, ECI2-DT, FARSB,
PCOLCE-AS1, ERICH1, EIF2B1, STX5, CMC2, TMEM115, B3GALT6, IKZF4, ENSG00000268173, CDKAL1, VASN, MIB1, ZNF585A, VOPP1, CTNNBIP1, CETN3, RAG1, CYB5D1, PPARA, AL138760.1, ENSG00000253218, IFFO2, ENSG00000253917, MRPL24, SEPTIN7P6,
SUGT1-DT, HCP5, ENSG00000230918, JRK, MPP7, KRTAP12-2, STK17A, PRPF3, FJX1, LINC01132, TAGLN2, ENSG00000251802, HMCN1, FMO5, MYZAP, NUP205, MTFR1, GPC5, LOC284798, FOXJ2, UNC50, AC074194.1, AC023302.1, TAX1BP1-AS1, MCPH1-DT,
TCEAL9, NEO1, LINC01635, ENSG00000248275, SMARCD1, MIR4492, MPST, AC142472.1, COMMD3, TIGAR, AP3S1, MRM2, ENSG00000260927, SLC25A43, FNIP1, ELAC1, CYB5A, LOC100130268, LPCAT4, RAB3GAP2, HSD17B6, KIRREL2, RAD18, GTPBP3, RPS20,
PLEKHN1, ENSG00000232633, HEXA-AS1, LINC01126, KAT5, OR52V1P, MGRN1, TMEM218, KEAP1, EXOSC6, ETV7, RHBDD2, LNCMB1, IRF4, IFT81, MGST2, NFE2L2, DPCD, BCL7C, ATP6V1D, ZNF790, SEC11A, UBN2, Z95114.4, RPS3,
AC100791.1, REEP2, SNN, RBFA, ENSG00000223396, SCAMP1, PIK3C3, KATNBL1P5, SLF2, ENSG00000214900, SPATA7, PSD3, GNAO1, RRBP1, GINS2, SMUG1, EPN2, SMPDL3B, LOC105371430, ZNF550, NDUFAF8, PLOD2, L3MBTL2, ATXN1, LINC01366,
ZNF805, MIR3135B, RBM11P1, STYXL2, EPB41L2, SKP1P5, CCDC32, ENSG00000253669, LINC02897, RPL39, ENSG00000280046, PRSS23, PGAM1P5, WDR18, ZNF271P, GEMIN6, CCDC127, IRF2BP1, ACOT9, PLEKHG1, LINC00662, GPI, LINC00471, GATAD2A, ENSG00000242242,
SPATA17, ACADSB, TRBJ2-5, EMP3, PRECSIT, MOB1B, CDNF, USF3, ZNF213-AS1, LINC02614, NUDT5, ATP5PD, ENSG00000279142, SLC39A3, ENSG00000218586, TMCC2, LRRC17, MITD1, SNORA84, NAA30, ENSG00000271040, SEMA6A, NLK, ENSG00000278388, LYSMD3,
PPP1R10P1, LOC101927572, RREB1, SEMA6C, ZMYND15, SGCB, ENSG00000277460, NHLRC1, MAFF, SKI, GNAI3, PPP1R3D, ALAS1, ENSG00000268133, ENSG00000272894, EIF5A2, RBM6, LOC100421259, ENSG00000163156, ROBO4, MSTO1, RNF111, LOC124900414, SERINC1, ENSG00000274293,
LPCAT1, SH3BP4, SSR2, AASDHPPT, MTMR4, GTF2H4, PLEKHH2, NDUFA6, LRRIQ3, LINC02356, OPRL1, ENSG00000253819, CDCA7, ADAM15, USF1, HSPBAP1, RNU7-19P, PCYT1B, RILPL1, GLRA1, MIR1-1HG, OTUD1, CNPY4, FBXO34, ENSG00000255992,
RHNO1, GDPGP1, ENSG00000214347, KCTD7, RNU4ATAC, BLZF1, AC021016.3, C12orf43, SELENOOLP, LINC02593, EIPR1, ADRA1B, H2AZ1, SLC7A5, STIM2, CYB5R1, NAPRT, TTC28-AS1, CPSF4, CEMP1, MLLT1, ENSG00000232352, KIF21B, UPK3B, PAX8,
AC044849.1, VNN2, TNFRSF1A, TLE1, DHX8, C2orf15, AC007527.1, ARL2BP, AC074011.1, CEP76, ENSG00000278999, NPAS2, RAE1, TRGV9, ATP1A4, ENSG00000249820, ENSG00000228065, CTNNB1, TRMT1, LINC02764, NDUFA9, INSM2, CEACAM19, HAGH, TFPI2,
MTREX, ENSG00000233203, GPN3, ENSG00000237499, ZHX2, AC087388.1, NUCB2, ENSG00000186448, FREM1, TXNDC16, ENSG00000177822, AARS2, SELENOH, ENSG00000259863, SDR42E1, ENSG00000273189, TJP3, TXLNA, SUGCT, LOC105370906, ATF6, TMEM205, AGFG2, AP000355.1, KRTAP7-1,
KILH, NRBF2, SLC43A1, AL136322.1, PER1, CCNG2, MYOF, TRIM44, DAPK2, ABCA11P, MPDU1, PPM1M, DPYSL2, ENSG00000279304, KATNIP, SDHB, ENSG00000258044, SPATA6, MRTFA, PTH2R, CEP63, B4GALNT3, DNAJA1, TSPAN3, RAPGEF5,
NXT1, RAD51AP1, TRABD, FAM177B, UBOX5, YTHDF1, ZNF664, GGTLC1, MYL5, CHMP7, TIPIN, ODAD2, MED22, HSD11B1L, SYCP2, SLC9D1, MIR128-1, DTD1, AL136309.4, ZNF770, ENSG00000260443, H1-2, SNHG3, ENSG00000275437, PIK3R3,
RFC4, RN7SL736P, ENSG00000251445, ENSG00000227212, MKRN2, B3GAT3, FSAF1, GLI2, PPIG, HES5, LINC00466, RUFY1, ENSG00000257433, SNORD13, KRABD3, RHOT1, GON4L, ENSG00000233708, R3HDM2-DT, SURF6, ARNT, PHOSPHO1, TIGD6, CNGA3, VTI1B,
PLEKHF1, RNF126, SGK2, PLXNA2, ITGAE, MYO7A, ALDH3B2, HID1, MED9, RNF213, MUC1, SLC25A37, NANOS1, STAM2, AC092720.1, POLE4, SERP1, SPECC1-DT, LINC02724, NUP42, RBM12B-DT, JARID2, CNN2, DNMBP, CCDC78,
TRAF6, LINC01013, ASL, HHIP-AS1, TACC3, ENSG00000258539, MISO1, ENSG00000228624, AL139288.1, TAOK1, TGILR, ATR, GRK4, NAT1, STIM1, AC026202.2, MTRR, RNF227, COX14, EXOSC4, MIR141, RNA5SP499, GPRC5C, CHORDC1, TRBJ2-7,
ENSG00000258999, KPNA6, AC025262.1, ADNP, TAF1D, NCAPH2, PGP, AC090109.1, RNF115, CCR10, NTNG1, DDX54, AEBP1, CMC4, FAM199X, RNU6-1016P, POLR3B, AL021408.1, UST, ANKRD33B, KRTCAP2, SLC3A2, LINS1, KCND1, SYMPK,
ST6GALNAC2, UQCRB, BCL2L12, PSMB2, ZFAND2A-DT, ENSG00000229931, ENSG00000270842, CRIPT, HAGHL, AC015871.4, HELB, SLC24A1, RECQL5, RXRB, CNOT8, IL20RA, DBI, OSGEPL1-AS1, DOCK5, PEX14, AL513314.1, SLX9, SLC1A6, FBF1, ENSG00000270591,
DESI2, PAXIP1, GSTO1, DRC8, ENSG00000267598, CHST3, AGPAT4-IT1, AIRIM, SLC39A13, CSDC2, RPS6KA2, GCGR, SMYD5, SETDB1, CEP68, GAR1, MYMK, HTRA1, ENSG00000252211, CADPS2, TTC1, DUS3L, ARHGAP42-AS1, AP000911.1, TRAK1,
LRRC32, FUT3, AC010327.5, RAB33B-AS1, KRT17, KDSR, BTNL12P, AC015522.1, AL136368.1, TRAJ27, SPINT1, FBXO48, RPS28, MAP2K4P1, IFTAP, AL590730.1, ATG4C, UBTD2, BRF2, NDST4, SLC30A9, ENSG00000283321, MSX1, AC078851.1, STARD13,
ENSG00000279259, MIR584, NAGPA, FAM131A, SRP72, GPS2P1, RPL34P13, CDK10, LOC124903852, FNTA, ATAD2B, SLC39A14, ZNF701, ENSG00000224032, PRSS35, ENSG00000278863, H2AC4, HEATR4, DESI1, MBTPS2, CYP4V2, KRABD1, SASH1, PHF3, S100A2,
PRDM2, ATP2C1, BLOC1S6, FAM111A, POMT2, TMEM97, FUT8, RIN1, RNF113A, ZNF598, SOX9-AS1, CLGN, AC087280.2, Z83818.2, MCCC1, DKK1, OR10J6P, MIR193B, ZRSR2, LTBP1, ENSG00000279673, AMMECR1L, VWA8, SGPL1, TSN,
NIPAL1, AC073476.4, BTNL8, MPC1, AL161756.1, RNF166, ENSG00000226193, ENSG00000217643, LINC01426, TARBP2, CALU, CLP1, DNM2, NCAPG, CZIB-DT, ENSG00000204709, DPYS, LOC100507562, ANAPC11, YIPF4, ZNF837, GGACT, ANKFY1, TRAPPC12, BCAR1,
DICER1-AS1, NAGA, ARF5, OR6K1P, USP21, YY1AP1, AC135012.2, NPHP3, CCDC169, RSBN1L, PAK4, AC073842.2, ENSG00000256514, LRFN3, AC006504.7, RNU4-41P, NOB1, ENSG00000238287, ENSG00000272888, PPP1R12C, ADGRA3, ANKUB1, ING3, ENSG00000260410, B3GLCT,
LINC02018, ENSG00000279840, PATL2, HAUS4, NUP54, GGN, NOTCH2NLA, TTC41P, PRM3, PROSER1, CLEC6A, SSBP1, ZBED11, TWF2-DT, RNU2-63P, ETV4, ATP6AP1-DT, RAPGEF2, GOLGA1, AC005912.2, PIWIL2, ENSG00000279422, GPATCH11, MT-TM, SLC2A9,
LOC101928994, ENSG00000226133, ZHX3, NSUN3, LOC100130801, MIR5700, PPP1R35-AS1, RNA5SP487, BSCL2, TMEM108, ACOT8, ENSG00000280217, SLC25A6, POLR2E, PSMD5, RNF213-AS1, CHCT1, FMR1-AS1, AP002008.1, PRDM1, PRKD3, ZNF714, LOC105372295, ENSG00000237517, STIM1-AS1,
EEIG1, UMPS, XKR6, UQCRC1, CHRNE, ENSG00000246334, PEMT, GLUD1P3, SLC19A3, CFDP1, XRCC6, SECTM1, PAX6, LRTM1, ATPSCKMT, CENPN, FOCAD-AS1, TPH2, TNNT1, ZKSCAN5, RSRC2, ENSG00000272502, AFP, PNPLA8, C4orf54,
POLDIP3, SNHG5, ANKRD42, ENSG00000230309, SLC44A1, VIRMA, MIR200C, BMPER, ENSG00000251298, TRIM11, MT-CO3, CC2D2B, ZFYVE1, IL6ST-DT, AC106028.2, MITF, ENSG00000230165, TCP11L1, ENSG00000260976, LOC107986951, TIMM29, ENSG00000279799, LNCATV, ARHGAP24, PRPS1,
AC074044.1, SIGLEC1, MIR3913-1, SFXN5, RNA5SP259, KIF3B, RPL23A, NFKBIZ, SPACA9, TMEM209, HLA-F, COX8A, MCC, GORAB-AS1, RNU6-564P, PDPN, PCOTH, ACTR8, SPRED2, ITGA9-AS1, RAET1G, FBXL17, AL162171.1, ZNF536, ENSG00000233825,
VTRNA1-3, ARFIP1, RPS7P3, AP5M1, AVPI1, CAPZA2, PTPRG-AS1, ENSG00000228643, FASTKD2, DYDC2, ENSG00000274605, ENSG00000237166, SNORD101, AC022154.1, C22orf39, ANKRD53, UFSP2, CTSZ, TUFM, LOC100129434, ANKH, TMEM91, METAP2, ENSG00000242147, GPN2,
RNF170, NRXN1, ZSWIM3, SOX15, NDUFS6, SEC13, CEMIP, RGS12, ENSG00000204422, SCAI, ALG10, SH3RF1, PANK3, MAPK6-DT, LOC100421330, CCDC184, SPRED3, PON1, NOP10, METTL2B, SND1-IT1, MXD4, MARS1, CTTNBP2, SLC2A1,
GGT1, HIP1R, SULF2, AC012676.3, BAG2, LINC02777, MOSPD3, ENSG00000272969, OR7E22P, ASIC2, LOC101927093, PPP2R5D, CLASRP, ICMT-DT, PMVK, KIF4A, IFT27, RUSF1-DT, EPHA1, AC022511.1, ENSG00000258993, LINC01823, GALNT11, AL513314.2, CR1,
RNU5F-8P, QTRT2, GTF2A1L, ZNF16, MT-TR, TTC5, CEP104, CHID1, FZD1, TRPV6, AGPS, TEX26-AS2, TRUB2, TBKBP1, AP001412.1, ENSG00000231909, XPC, CKLF, BLOC1S5-TXNDC5, KLC2, STXBP5, EHBP1L1, TUBGCP6, AC104664.1, MINPP1,
TRIM37, ARFIP2, LINC02739, REL-DT, TLL2, WDR1, LOC124905119, JMJD4, ENSG00000272931, STXBP1, SLC30A4, ENSG00000226944, SKP2, CD2BP2, ENSG00000257921, KYAT1, ENSG00000152926, GPRIN1, GREB1L, SPRED1, TRAP1, UQCC4, PNRC1-DT, LY6G5C, ENSG00000278513,
KCTD5, RNU6-920P, SSU72, SLIRP, MT-TS2, KCNH4, BBLN, ENSG00000213228, ATP5MC3, FBLN7, TMEM134, ENSG00000255121, LINC02817, ENSG00000268061, TMEM243, SLC37A4, PRKD3-DT, NFATC2IP, TRIM46, PDGFB, MARVELD1, PRICKLE2-AS3, COBLL1, AL158211.3, UBXN4,
RTF2, RPL24, INO80C, RNFT1-DT, SETD3, XPA, LRRC78P, GDF15, AL161757.5, MOB1A, NR3C1, GPATCH8, POLD2, RNU6-246P, PNPLA3, FKTN-AS1, ENSG00000254131, SBNO2, NDFIP2, ENSG00000166848, CNTLN, RNF20, AC073530.1, ENSG00000263096, AP2B1,
DDOST, POP1, ENSG00000245330, AC145423.2, AL158151.3, ZCCHC24, USF2, LINC02213, BLOC1S3, RCAN2-DT, PKP3, ZNF268, GSDMD, DYNLL2-DT, MMP25, HSPB3, TSSK3, ERAP2, CD99P1, ENSG00000267120, ATE1, LINC02366, CBX4, THOC7, ITGA6,
GNL1, LOC645967, MYO9A-AS1, AC025766.1, SLPI, LYSET, ENSG00000242770, ERCC2, THUMPD3-AS1, ATIC, SAAL1, FRG1, RPL13AP17, LOC284788, CPM, AC006482.1, MAD2L1, PIGU, CCSAP, ENSG00000280129, ZFAND4, TOR2A, SAMD12, MAGI1, TSKU-AS1,
ISG20L2, ACSM1, TAPT1, ATP5MF, AL139383.1, AL133481.1, INTS6L-AS1, RAN, ENSG00000215006, H3-3B, MEGF9, RNU6-1067P, AARD, ENSG00000246250, FAM86HP, LINC01003, GLI4, CCDC85C, TTC19, AC145285.3, DRC4, TOMM7, SYNGR2, TPST1, RAB21,
ACYP2, GSTCD, PAK1IP1, ZNF451, C9orf43, SEPTIN7-DT, TBXAS1, ZBTB7B, NCDN, MIR1197, ENSG00000225407, ENSG00000253390, ENSG00000279526, ENSG00000233720, ENSG00000251374, ESS2, ZSCAN12, C1orf21-DT, LOC107984948, AGAP3, ENSG00000225416, PRR14, IST1, PLEKHB2, SPTLC2,
CA8, AGL, SCARNA16, EDARADD, MIR3914-1, TSG101, ENSG00000228445, P3H2, CNOT7, H2BC6, KIAA1217, SMC6, TICAM2, TOR1B, SCAPER, ENSG00000236146, EHD2, LINC00942, SUCLA2-AS1, ENSG00000280362, EPM2AIP1, MYCBPAP, ABTB3, FUOM, NR1H2
